# detoxification of zinc ion

Organism: Macaca mulatta
Source: Gene Ontology annotations
Aspect: biological process
Evidence codes: IBA biological aspect of ancestor

Any process that reduces or removes the toxicity of zinc ion. These include transport of zinc away from sensitive areas and to compartments or complexes whose purpose is sequestration of zinc ion.

Genes annotated directly (2):
- SLC30A1 (solute carrier family 30 member 1): involved in, IBA
- SLC30A10 (solute carrier family 30 member 10): involved in, IBA

Identifier: GO:0010312
Parent terms: is a detoxification of inorganic compound; part of stress response to zinc ion
